Relations of Homo sapiens AIFM3 in MSigDB transcription factor motif sets, through Pathway Commons

AIFM3 has its expression controlled by EBF2; ESRRA; HIF1A; LEF1; MYC; OR5I1; TCF3; TFCP2.